# abnormal cellular respiration

Organism: Rattus norvegicus
Source: Rat Genome Database, Mammalian Phenotype annotations

anomaly in the enzymatic release of energy from organic compounds (especially carbohydrates and fats) which either requires oxygen (aerobic respiration) or does not (anaerobic respiration)

Genes whose perturbation gives this phenotype (1):
- Myc (MYC proto-oncogene, bHLH transcription factor): PMID:22842522

Further genes annotated to more specific terms (1):
- Isca1 (iron-sulfur cluster assembly 1)

Identifier: MP:0010954
Synonyms: abnormal oxidative metabolic process; abnormal oxidative metabolism
Parent terms: is a abnormal cell physiology
Child terms with annotated genes: abnormal respiratory electron transport chain (1)
